Micruroides euryxanthus: curated Gene Ontology annotations
Source: UniProt-GOA
Evidence codes: ISS sequence or structural similarity

mitochondrial inner membrane (cellular component, GO:0005743)
- MT-CYB (Cytochrome b): located in, ISS
